Organism: Mus musculus
Source: Rat Genome Database disease ontology annotations
Evidence codes: IAGP association of genotype and phenotype; ISO sequence orthology

Genes annotated directly (3):
- Ctla4 (cytotoxic T-lymphocyte-associated protein 4): susceptibility, ISO PMID:11167807
- Myd88 (myeloid differentiation primary response gene 88): IAGP from MouseDO
- Nefh (neurofilament, heavy polypeptide): ISO PMID:12536221

Further genes annotated to more specific terms (2):
Il1a, Il1rn

Disease: monoclonal gammopathy of uncertain significance
A blood protein disease that is characterized by the presence of an abnormal protein called monoclonal protein in the blood.
Identifier: DOID:7442
Synonyms: benign monoclonal gammopathies; benign monoclonal gammopathy; MGUS; monoclonal gammopathy of undetermined significance
Parent terms: is a plasma cell neoplasm; is a Paraproteinemias; is a Hypergammaglobulinemia
Child terms with annotated genes: Schnitzler syndrome (2)
